# WBbt:0004799,WBbt:0004942

Organism: Caenorhabditis elegans
Source: WormBase anatomy annotations

Genes expressed here: enriched, WBPaper00065841 (199):
nlp-34, fasn-1, H13N06.2, clec-1, W03F9.11, F47B10.5, skpo-3, F53H4.3, pugs-11, C02F5.14, F28H7.8, B0361.9, F55B11.4, ZK795.6, F53A9.8, dbd-19, inx-12, fbn-1, Y71G12B.25, epic-1, Y55B1BL.1, F44E2.4, lec-6, C50F4.8, cdh-9,
mua-6, C16B8.3, dbd-17, haly-1, F41C3.11, Y46H3A.4, sma-1, klf-3, cnc-8, adt-3, ptr-6, pept-2, ZK84.1, best-14, C23H4.8, ifa-1, T14A8.2, cysl-3, col-150, mup-4, lon-1, Y4C6B.2, Y47D7A.11, F37C4.6, ttr-20,
dcar-1, AC3.5, noah-1, B0034.1, oac-29, C04F12.16, epic-2, epic-3, Y106G6E.1, sta-2, egl-5, best-1, rhy-1, F53B3.5, vab-23, F13D12.3, egl-20, T08B1.4, C01A2.2, inx-13, cest-24, mua-3, T01D3.3, amdh-1, cdh-3,
zipt-2.2, cyp-42A1, C39E9.7, F47E1.2, F59E11.6, F44A2.3, Y15E3A.4, best-24, K11G9.5, slc-17.9, Y106G6E.3, spig-16, F55H12.4, pat-12, col-118, C18D11.1, C14B9.3, C09F5.1, C54E10.11, gpx-5, F33D11.16, dex-1, C27A7.5, cnc-1, Y43C5A.3,
scav-2, F53A9.6, grdn-1, F46C3.6, F21G4.1, nlp-28, C01C10.2, ptr-18, D2023.1, F14F9.8, F13B6.1, Y57G11C.31, col-125, C11E4.7, grl-4, ptr-8, col-13, let-805, irld-6, K09H9.5, twk-22, nas-30, col-166, ZK930.2, F13D11.4,
ptr-14, B0222.5, abcx-1, T25G12.3, F53A9.7, cutl-20, pana-1, dbd-15, crim-1, col-155, lec-8, cyp-13A2, dhs-5, T19A5.3, F43G6.4, E04F6.8, oac-46, C39E9.8, adt-2, F21A3.3, brp-1, Y22D7AL.6, twk-47, nlp-27, ZK353.2,
C30F12.5, cut-4, itr-1, F45D3.4, F53B3.6, Y58A7A.2, uroc-1, Y7A9A.79, best-17, tyr-6, ptr-11, lin-44, pah-1, acp-6, dpy-6, F45E4.5, col-3, srlf-1, qua-1, Y73B6BL.44, col-34, lrp-1, Y105C5A.8, ifb-1, F44F4.3,
F17H10.2, K09H9.8, nspg-1, C18D11.6, ptr-3, twk-1, ptr-23, spin-1, pept-3, lin-46, spig-17, Y37A1A.3, ham-1, Y59E9AL.4, B0410.3, T25G12.11, D2030.12, ceh-6, cnc-10, F59E11.7, nlp-29, F35C11.6, che-14, pqn-37
